# Vaccinia virus hypothetical protein (gene: G6R)

Organism: Homo sapiens
Source: Enrichr library Virus-Host PPI P-HIPSTer 2020
Set type: human proteins that interact, or are predicted to interact, with a virus or viral protein
Resource: http://phipster.org/

Genes (13):
- ARHGEF4 (Rho guanine nucleotide exchange factor 4)
- ATM (ATM serine/threonine kinase)
- BAG3 (BAG cochaperone 3)
- BRCA1 (BRCA1 DNA repair associated)
- CD8A (CD8 subunit alpha)
- ELAVL1 (ELAV like RNA binding protein 1)
- FN1 (fibronectin 1)
- GRB2 (growth factor receptor bound protein 2)
- PFAS (phosphoribosylformylglycinamidine synthase)
- SRC (SRC proto-oncogene, non-receptor tyrosine kinase)
- STAT1 (signal transducer and activator of transcription 1)
- STAT3 (signal transducer and activator of transcription 3)
- VCAM1 (vascular cell adhesion molecule 1)
